# lymphopoietin

Organism: Homo sapiens
Source: Harmonizome dataset GeneRIF Biological Term Annotations
Set type: biological term
Association: gene-biological term associations from literature-supported statements describing functions of genes
Measurement: association by literature curation

Genes (19):
MAPK3, CCL20, MAPK14, ABCB1, IL25, IL33, STAT3, CRLF2, IL17A, MYC, IL33R, TRPV1, TNFSF4, SP1, CARD10, MAPK1, CD40LG, MAPK8, TSLP
